Disease: NARP syndrome
Species: Homo sapiens
Database: Orphanet rare diseases and associated genes
Description: A clinically heterogeneous progressive condition characterized by a combination of proximal neurogenic muscle weakness, sensory-motor neuropathy, ataxia, and pigmentary retinopathy.
Identifier: ORPHA:644
Parent terms: is a Mitochondrial oxidative phosphorylation disorder due to a point mutation of mitochondrial DNA; is a Neurometabolic disease; is a Mitochondrial disease with peripheral neuropathy; is a Mitochondrial disease with epilepsy; is a Rare syndromic intellectual disability without multiple congenital anomalies/dysmorphic syndrome; is a Rare disorder with progressive generalized retinal disorder as a major feature

Associated genes (1):
- MT-ATP6 (mitochondrially encoded ATP synthase 6): disease-causing germline mutation(s), PMID:20301352
